Organism: Mus musculus
Source: miEAA, GO Annotations indirect mature

microRNAs (17):
- mmu-miR-3102-3p
- mmu-miR-434-3p
- mmu-miR-9-5p
- mmu-miR-467a-5p
- mmu-miR-27a-3p
- mmu-miR-324-3p
- mmu-miR-3093-5p
- mmu-miR-185-5p
- mmu-miR-203-5p
- mmu-miR-149-5p
- mmu-miR-24-3p
- mmu-miR-23a-3p
- mmu-miR-690
- mmu-miR-5110
- mmu-miR-680
- mmu-miR-200a-3p
- mmu-miR-742-3p

microRNA set: hypothalamus development (GO:0021854)
